# ZBTB34 (zinc finger and BTB domain containing 34)

Organism: Homo sapiens
Source: ChEA3 tissue library, brain
Content: genes co-expressed with the factor in samples of this tissue

Co-expressed genes (300):
GCFC2, SEC63, MARCHF6, ZNF766, ZNF217, SH3RF1, RPA2, ABCC11, RP11-492I2.1, KLHL2, ITGA6, BLMH, DNAJC3, RP11-77K12.5, PBRM1, ZNF608, CEP170, QRICH2, RP11-40H19.1, RP1-300I2.2, TRAV26-2, RCBTB2, TBC1D24, AFTPH, ROBO1,
IGSF3, TTBK2, EIF4G2, PRSS3P1, CCDC180, MAPK8, MIB1, FOXRED2, CTNNB1, FER, GPSM1, MATR3, ROBO2, STX7, OR1L6, SMARCAD1, MED13, PGAP1, PAFAH1B2, BCL11B, PKD1P6, SACS, SLC38A2, NF1, ARL5B,
DACT1, MEX3C, CTNND1, AFF4, SESN3, PANK3, GNPTAB, ACACA, KIDINS220, TAOK1, DDX17, ANKRD50, RTL6, CACNA2D1, DAPK1, PLXNA4, BIRC6, API5, RP11-463M14.1, CSDE1, PIKFYVE, CCSER1, TOP2B, TP53BP1, CPSF2,
BRAF, DDX6, BMPR2, ALG10B, ZMYM2, PLCXD2, GTF2IP4, USP9X, ZYG11B, GFPT1, CLASP1, ZBTB10, GSK3B, TET3, BRWD3, VASH1, JMJD1C, TMED7, MGAT5, CTC-412M14.5, RC3H2, SP3, CD8B, G3BP2, RLIM,
MAP1B, MYEF2, UBR4, FEM1B, XPR1, ZNF532, NCKAP1, OGT, GPRIN3, KLHL24, VCPIP1, PRRC2B, HECTD2, CAMSAP2, SLC40A1, OR11A1, TANC2, OR1E2, YWHAZ, PTPRS, IL7, NCAM1, CHD9, RP3-403A15.5, SMIM18,
MED13L, RBFOX2, FBXO30, OSGEPL1, LSAMP, NBEA, DYNC1H1, TMEM170B, GNG2, IPO7, RNF139, WDFY3, RAB6A, AC013267.1, FNBP1L, CNR1, NEUROD6, HECTD1, HSPA13, XKR4, GNAI3, NEO1, RASA1, ZDHHC17, CLASP2,
SEC16A, RP11-598P20.3, CERS6, ELOBP2, ZBTB44, OSBPL9P4, ZFTA, SEMA6A, RP11-848G14.5, RUFY3, SPINK13, RAI1, CCDC88A, ARFGEF1, HMGCS1, FOXO3, TEX55, PRKAR1A, SNAI1P1, SMG1, KDM5B, OGA, MACF1, PPIP5K2, ABCE1,
FRG1JP, SCN3A, SCYL2, KIAA0319L, PJA2, CWF19L1, GGTLC4P, ATP9A, MAP4K5, PRKCI, AGPS, HAPSTR1, FUT9, FBXL20, TRIP12, STT3A, CPEB4, LETMD1, ZBTB1, CEP350, TRIM2, ADGRL3, TCAF1, RALGAPB, KIF21B,
NYNRIN, CASD1, USP32, MTCYBP19, GGTLC1, DPY19L2P2, KIF1B, KIF5C, MAGI1, PTPRD, HEATR5B, XPO1, TCAF1P1, RNF152, IBTK, ANKRD28, TULP4, IFNGR2, DDX3X, CAND1, DPYSL3, MARCHF4, DCHS1, RALGPS1, ARHGEF12,
PICALM, ADAMTS9, LPGAT1, ACOX1, GOLGA5, USP34, CUL4B, BNIP3L, PTPRO, TNKS2, OCRL, YWHAQ, RP11-214K3.5, ZNF638, TTC3, RBM12, UBXN7, UBR3, UBE2H, RNMT, FAM199X, SATB2, CPD, H1-0, CGGBP1,
ANXA13, CELSR3, FRYL, LDHAL6CP, WDFY1, RP11-348A7.1, ST6GALNAC1, SLC38A1, HECTD4, ATAD1, AC009948.7, EXOC5, LRP8, SH3BP5, NUFIP2, EIF4B, RANBP2, MON2, HACD3, FOXG1, DUSP4, WDR11, MSH2, SEC61A2, TSPYL1,
ZNF445, ARHGAP21, NR2C2, AKAP12, CDC50A, CSRNP3, ZKSCAN8, WIPI2, LIFR, CSRNP2, PTK2, PTPN4, ZNF827, SESTD1, ATM, C2CD5, LRIG2, MTCL2, ABI2, TRPC5, RRAGB, SELENOI, OBSCN, KLHL15, TNPO1
